Cell type: CD4+ cytotoxic T1 cell, Peripheral blood
Species: Homo sapiens
Database: CellMarker 2.0
Cell Ontology: CL:0000917
Papers: Dissecting the Landscape of Activated CMV-Stimulated CD4+ T Cells in Humans by Linking Single-Cell RNA-Seq With T-Cell Receptor Sequencing. Frontiers in immunology 2021 (PMID 34950144)
Tissue: Peripheral blood
Condition: normal

Marker genes (9):
- NKG7 (natural killer cell granule protein 7): experiment (PMID 34950144)
- PRF1 (perforin 1): experiment (PMID 34950144)
- GZMB (granzyme B): experiment (PMID 34950144)
- CD27 (CD27 molecule): experiment (PMID 34950144)
- CD3E (CD3 epsilon subunit of T-cell receptor complex): experiment (PMID 34950144)
- CD4 (CD4 molecule): experiment (PMID 34950144)
- CD28 (CD28 molecule): experiment (PMID 34950144)
- CCL4 (C-C motif chemokine ligand 4): experiment (PMID 34950144)
- CCL3 (C-C motif chemokine ligand 3): experiment (PMID 34950144)
